CNST (Homo sapiens): relations recorded in curated interaction databases

CNST interacts with AHNAK (IntAct/BioGRID) [PMID 30021884]; BAG3 (BioGRID) [PMID 23824909]; BAG6 (IntAct) [PMID 32814053]; CASP6 (IntAct) [PMID 32814053]; DNAJB6 (IntAct) [PMID 32814053]; DVL2 (BioGRID) [PMID 34299191]; EWSR1 (IntAct/BioGRID/HPRD) [PMID 16189514]; GJA1 (BioGRID) [PMID 19864490]; GJB1 (BioGRID) [PMID 19864490]; GJB2 (BioGRID) [PMID 19864490]; GJB3 (BioGRID) [PMID 19864490]; GJB6 (BioGRID) [PMID 19864490]; GJC1 (BioGRID) [PMID 19864490]; GRN (IntAct) [PMID 32814053]; HMOX2 (IntAct) [PMID 32814053]; HSPB1 (IntAct) [PMID 32814053]; ICAM5 (IntAct) [PMID 32814053]; KIF1B (IntAct) [PMID 32814053]; KLF11 (IntAct) [PMID 32814053]; LAMP2 (IntAct) [PMID 32814053]; MAGEA9 (BioGRID) [PMID 33961781]; MAGEA9B (BioGRID) [PMID 33961781]; PIGP (IntAct) [PMID 35914814]; POT1 (IntAct/BioGRID) [PMID 21044950]; PPP1CA (IntAct/BioGRID) [PMID 19389623, 22321011, 26186194, 28514442, 33961781].
CNST interacts with PPP1CC (IntAct/BioGRID) [PMID 21382349, 23080069, 24366813, 26186194, 28514442, 30344098 and 1 more]; PPP1R3A (BioGRID) [PMID 24366813]; RAN (IntAct) [PMID 32814053]; RNF11 (IntAct) [PMID 32814053]; ROPN1 (IntAct/BioGRID) [PMID 25416956, 29892012, 31515488]; SPSB4 (BioGRID) [PMID 33961781]; SQSTM1 (BioGRID) [PMID 30581152]; TNIP2 (BioGRID) [PMID 27609421]; TTR (IntAct) [PMID 32814053]; VIRMA (BioGRID) [PMID 29507755]; WFS1 (IntAct) [PMID 32814053]; YTHDC1 (BioGRID) [PMID 34048709].